Relations of Homo sapiens CHD4 in MSigDB transcription factor motif sets, through Pathway Commons

CHD4 has its expression controlled by ARNT; ATF3; E2F1; GTF2A1; GTF2A2; GTF3A; KAT2B; MAX; MAZ; MYC; NHLH1; NKX2-1; PAX4; REL; RELA; REPIN1; SP1; SPZ1; STAT1; TCF3; TEAD1; TFAP4; TFCP2; UBP1; YY1.